Gene list: PMC5053480 F4
Species: Homo sapiens
Database: Enrichr library PFOCR Pathways 2023
Study: PMC5053480
Set type: genes read from a pathway figure of a published paper
Resource: https://pfocr.wikipathways.org/

Genes (25):
- APRT (adenine phosphoribosyltransferase)
- CALU (calumenin)
- CETN3 (centrin 3)
- COL12A1 (collagen type XII alpha 1 chain)
- COMP (cartilage oligomeric matrix protein)
- CRABP1 (cellular retinoic acid binding protein 1)
- FGB (fibrinogen beta chain)
- FMOD (fibromodulin)
- FN1 (fibronectin 1)
- LASP1 (LIM and SH3 protein 1)
- MB (myoglobin)
- MDH2 (malate dehydrogenase 2)
- MTAP (methylthioadenosine phosphorylase)
- MYL1 (myosin light chain 1)
- NAA38 (N-alpha-acetyltransferase 38, NatC auxiliary subunit)
- NME2 (NME/NM23 nucleoside diphosphate kinase 2)
- POSTN (periostin)
- PVALB (parvalbumin)
- RBM8A (RNA binding motif protein 8A)
- SERBP1 (SERPINE1 mRNA binding protein 1)
- SRSF3 (serine and arginine rich splicing factor 3)
- TBCA (tubulin folding cofactor A)
- TRA2B (transformer 2 beta homolog)
- WARS1 (tryptophanyl-tRNA synthetase 1)
- ZRANB2 (zinc finger RANBP2-type containing 2)
